Transcription factor: TBX1 (T-box transcription factor 1)
Species: Homo sapiens
Database: ChEA3 tissue library, skin
Content: genes co-expressed with the factor in samples of this tissue

Co-expressed genes (300):
HHIP, EGFL7, GIMAP1-GIMAP5, KRT9, SOX18, VWFP1, GRAP, FLT4, ROBO4, BMP6, TIE1, CDH5, COMP, LTBP4, LHX2, VWF, ECSCR, EFEMP1, THBS4, ICAM2, MFNG, MMRN1, PDE2A, INHBB, HRNR,
CCL24, TMEM88, OTOP3, DOCK6, RELN, RAMP2, ERG, PDGFB, SYNPO, ADAMTS7P3, APLN, ESAM, MPPED1, C1orf115, RP11-81M19.3, TXNDC5, GJA4, AL513122.2, AQP5, CRIP2, ANGPT2, TRABD2B, SH2D3C, CETP, OTX1,
AC255361.1, RP4-604G5.3, CDH22, NGEF, SHANK3, TMEM235, TSPAN12, SLURP1, HTR3A, APLP2, RBP1, GLI2, JAG2, GRIK3, LHX6, CARMIL3, TRIM47, ABCA4, LMO2, LCE1F, WASF2, SEMA6C, GS1-69O6.1, CLDN5, EXOC3L1,
SLC30A3, RAMP3, PLXNA2, AC073464.7, PECAM1, CCM2L, KIF12, GPIHBP1, FOXO6, KREMEN1, CD34, SP9, SEPTIN5, HELT, HID1, SEMA4B, ZMIZ1, KANK3, DEPP1, ESM1, DIPK2B, AC093162.5, SLC6A9, RP11-599B13.9, KCNQ1,
TLE2, KRT1, ARHGAP27, LORICRIN, MAP2K7, TM4SF18, BCL6B, ANO8, TRIM7, DYSF, LRP5, EDAR, FAAH, TNK2, DMTN, ALDH3A1, YBX1P1, LYNX1, MYLK2, EDN1, GAGE12E, CLSTN1, NECTIN1, KRT78, THEM5,
PCNT, AZGP1P1, LGR5, ZSWIM5, SPINK7, PROX1, RP11-123G9.1, NDRG1, MMP12, KALRN, ZNF385A, SKI, TGM5, CDH13, MYZAP, EFNA3, CALML5, VIPR1, SERPINB12, TAS1R2, VASH1, ATP2C2, ADAM15, COL7A1, HYAL2,
GSC, SPON2, CCDC120, LMO4, NHSL3, PITPNM3, UNC5B, ULK1, RP11-295K3.1, SOX7, WFIKKN2, ADGRB1, CCN5, FHIP1B, ELAPOR2, CELSR1, SCAMP2, SEC14L1, PRG4, IGSF9, MYO1D, SEMA3F, PPP1R13B, APP, RAPGEF3,
HOXD1, FAM168B, GRM1, DLST, RP11-358N4.3, TSPAN9, ALKAL1, NKX2-8, RP11-583F24.6, EPAS1, MAPRE3, INPP5J, KIFC2, CMTM4, SAMD4B, GPR146, TFCP2L1, RP11-45H22.2, RGS6, GIMAP8, EPHB6, NDRG4, HTRA1, CAVIN2, TSNARE1,
ALS2CL, HOXB8, ITPR3, RP5-877J2.1, ECE1, RGL2, PLSCR4, TSPAN18, LAMA5, AC112198.1, GDF10, RP4-597N16.1, CRTC2, NFIX, DOK7, FOXJ2, DAB2IP, HNRNPUL2, CARS1P2, CYS1, NOS3, ARHGEF15, PTPRF, BMX, MAPK3,
FURIN, ARHGEF4, LGALS9, PRR29, USH1G, SOSTDC1, CTD-2545G14.7, CAMTA2, MTSS1, ATG9B, CSNK1E, ACVR1B, A4GALT, SUN1, SELP, CDC42BPG, SPDEF, MARK4, SEPTIN8, ATF6B, PCDHAC2, VGLL4, RP11-250H24.2, RXRB, RP4-668E10.2,
AC005077.14, AC009336.19, PRELP, PPP1R13L, EDARADD, SOX17, LRRTM4, UBA1, CNNM4, TOMM22P6, PAQR6, STIM1, TEF, MT4, LRP10, HCRTR1, VEGFA, AFAP1L1, GALNT18, LMX1B, MMRN2, RNF44, LDB1, EPHB4, MYCN,
PLD2, NLRP1, OR7E115P, LAMP3, RAB11B, SYVN1, NKX2-1, ZDHHC1, TAS2R6P, EIF4H, SLC9A1, CEP170B, CLU, MAPK13, FLRT2, DHH, TMEM184A, WBP2, RASIP1, ZSWIM8, WDTC1, GAK, MARK2, CEBPG, SLC47A1P1
